STMN4
Homo sapiens, Harmonizome dataset Pathway Commons Protein-Protein Interactions

stathmin-like 4.  (NCBI Entrez Gene Database, 81551)

Link: http://www.ncbi.nlm.nih.gov/gene/81551
Set type: interacting protein
Association: protein-protein associations from low-throughput or high-throughput protein-protein interaction data
Measurement: association by data aggregation

Genes (18):
IMMT, PAK1, PAK2, PAK3, PAK4, PAK5, PAK6, PHIP, TRPC5, TUBB, TUBB1, TUBB2A, TUBB2B, TUBB3, TUBB4A, TUBB4B, TUBB6, TUBB8
